Transcription factor: Rbp2 (retinol binding protein 2, cellular)
Species: Mus musculus
Database: TransmiR v3, ChIP-seq

Level 1: binding at a predicted promoter (1):
mmu-mir-6236
